Organism: Homo sapiens
Source: miEAA, NPInter mature

microRNAs (4):
- hsa-miR-106b-3p
- hsa-miR-16-1-3p
- hsa-miR-25-3p
- hsa-miR-615-3p

microRNA set: FNBP1
